# Intestinal obstruction co-occurrent and due to decreased peristalsis

Organism: Homo sapiens
Source: DisGeNET, all sources
Class: Disease or Syndrome

Score below 0.1, mostly text-mined (9):
- GPS2 (G protein pathway suppressor 2)
- CXCL1 (C-X-C motif chemokine ligand 1)
- HRAS (HRas proto-oncogene, GTPase)
- ERAS (ES cell expressed Ras)
- IL6 (interleukin 6)
- NID1 (nidogen 1)
- SST (somatostatin)
- TAPBP (TAP binding protein)
- TWIST1 (twist family bHLH transcription factor 1)

UMLS: C4019039
